# glycosylphosphatidylinositol-N-acetylglucosaminyltransferase (GPI-GnT) complex

Organism: Dictyostelium discoideum
Source: Gene Ontology annotations
Aspect: cellular component
Evidence codes: IBA biological aspect of ancestor; IEA electronic annotation

An enzyme complex that catalyzes the transfer of GlcNAc from UDP-GlcNAc to an acceptor phosphatidylinositol, the first step in the production of GPI anchors for cell surface proteins. The complex contains PIG-A, PIG-C, PIG-H, PIG-Q, PIG-P, and DPM2 in human, and Eri1p, Gpi1p, Gpi2p, Gpi15p, Gpi19p, and Spt14p in budding yeast.

Genes annotated directly (3):
- pigA (GlcNAc transferase): part of, IEA; IBA
- pigC (GlcNAc transferase): part of, IBA
- pigH (phosphatidylinositol glycan, class H): part of, IEA; IBA

Identifier: GO:0000506
Synonyms: GPI-GlcNAc transferase complex; GPI-GnT complex; GPI-N-acetylglucosaminyltransferase complex
Parent terms: is a membrane protein complex; is a endoplasmic reticulum protein-containing complex; is a transferase complex; part of endoplasmic reticulum membrane
